Yaba monkey tumor virus putative alpha aminitin-sensitive protein
Homo sapiens, Enrichr library Virus-Host PPI P-HIPSTer 2020

Set type: human proteins that interact, or are predicted to interact, with a virus or viral protein
Resource: http://phipster.org/

Genes (17):
PSMD4, CUL3, APP, SIRT1, GRB2, SRC, YWHAG, CTNNB1, STAT1, SQSTM1, EP300, BRCA1, BAD, YWHAE, YWHAB, YWHAZ, STAT3
